MP_ABNORMAL_PERICARDIUM_DEVELOPMENT
Mus musculus, MSigDB 2026.2.Mm, Mammalian Phenotype Ontology

any anomaly in the process whose specific outcome is the progression of the pericardium over time, from its formation to the mature structure

Exact source: MP:0031587

Members (7):
Osr1, Csnk2a1, Ep300, Pten, Flrt2, Zfp36l1, Itga4
